clopidogrel pharmacodynamics pathway
Rattus norvegicus, Rat Genome Database Pathway Ontology annotations

The pathway of clopidogrel-target interaction and of the biochemical or physiological responses to drug. The drug is an inhibitor of purinergic receptor P2RY12 a G-protein coupled receptor and chemoreceptor for adenosine diphosphate (ADP) receptor. Genetic variations can cause differences in the response of the organism to the drug.

Identifier: PW:0001467
Parent terms: is a clopidogrel drug pathway
Evidence codes: ISO sequence orthology

Genes annotated directly: ISO from SMPDB (8):
Abcb1a, Cyp1a2, Cyp2b3, Cyp2c6, Cyp3a2, Cyp3a9, P2ry12, Pon1
